Organism: Mus musculus
Source: Alliance of Genome Resources curated wild-type expression (part 2 of 2)
Aspect: anatomical structure

Genes expressed here, continued:
- Mdp1: (TS28, knock-in reporter) PMID:24194600
- Med11: (TS28, knock-in reporter) PMID:24194600
- Mef2b: (TS28, knock-in reporter) PMID:24194600
- Meis1: (TS28, knock-in reporter) PMID:24194600
- Mepce: (TS28, knock-in reporter) PMID:24194600
- Mettl16: (TS28, knock-in reporter) PMID:24194600
- Mettl22 (methyltransferase 22, Kin17 lysine): (TS28, knock-in reporter) PMID:24194600
- Mettl28: (TS28, knock-in reporter) PMID:24194600
- Mex3b: (TS28, knock-in reporter) PMID:24194600
- Mfsd8: (TS28, knock-in reporter) PMID:24194600
- Mgp: (TS28, RNA in situ)
- Micos13: (TS28, knock-in reporter) PMID:24194600
- Micu1: (TS28, knock-in reporter) PMID:24194600
- Mid1ip1: (TS28, knock-in reporter) PMID:24194600
- Mif4gd: (TS28, knock-in reporter) PMID:24194600
- Mims2: (TS28, knock-in reporter) PMID:24194600
- Mir344b: (TS28, RT-PCR) PMID:27034842
- Mir344c: (TS28, RT-PCR) PMID:27034842
- Mlh1: (TS28, knock-in reporter) PMID:24194600
- Mllt3: (TS28, knock-in reporter) PMID:24194600
- Mlx: (TS28, knock-in reporter) PMID:24194600
- Mmgt2: (TS28, knock-in reporter) PMID:24194600
- Mmp16: (TS28, knock-in reporter) PMID:24194600
- Mob2: (TS28, knock-in reporter) PMID:24194600
- Mogs: (TS28, knock-in reporter) PMID:24194600
- Moxd1: (TS28, knock-in reporter) PMID:24194600
- Mpp2: (TS28, knock-in reporter) PMID:24194600
- Mpzl1: (TS28, knock-in reporter) PMID:24194600
- Mrgprd: (TS28, knock-in reporter) PMID:24194600
- Mrm3: (TS28, knock-in reporter) PMID:24194600
- Mrpl18: (TS28, knock-in reporter) PMID:24194600
- Mrpl22: (TS28, knock-in reporter) PMID:24194600; (TS28, RT-PCR) PMID:32376682
- Mrpl3: (TS28, RT-PCR) PMID:32376682
- Mrpl44: (TS28, RT-PCR) PMID:32376682
- Mrpl47: (TS28, knock-in reporter) PMID:24194600
- Mrpl51 (mitochondrial ribosomal protein L51): (TS28, knock-in reporter) PMID:24194600
- Mrpl58: (TS28, knock-in reporter) PMID:24194600
- Mrps18c: (TS28, knock-in reporter) PMID:24194600; (TS28, RT-PCR) PMID:32376682
- Mrps22: (TS28, RT-PCR) PMID:32376682
- Mrps25: (TS28, knock-in reporter) PMID:24194600
- Msx1: (TS28, knock-in reporter) PMID:24194600
- Mt1: (TS28, RT-PCR) PMID:27914912
- Mtf1: (TS28, knock-in reporter) PMID:24194600
- Mthfd1 (methylenetetrahydrofolate dehydrogenase (NADP+ dependent), methenyltetrahydrofolate cyclohydrolase, formyltetrahydrofolate synthase): (TS28, knock-in reporter) PMID:24194600
- Mtmr3: (TS28, knock-in reporter) PMID:24194600
- Muc16: (TS28, RT-PCR) PMID:18637025
- Myb: (TS28, knock-in reporter) PMID:24194600
- Myh11 (myosin, heavy polypeptide 11, smooth muscle): (TS28, RNA in situ) PMID:17452023; (TS28, RNA in situ)
- Mylip: (TS28, knock-in reporter) PMID:24194600
- N4bp3: (TS28, knock-in reporter) PMID:24194600
- Nagk: (TS28, knock-in reporter) PMID:24194600
- Nampt: (TS28, knock-in reporter) PMID:24194600
- Naxe: (TS28, knock-in reporter) PMID:24194600
- Nbr1: (TS28, knock-in reporter) PMID:24194600
- Ncald: (TS28, knock-in reporter) PMID:24194600
- Ncbp3: (TS28, knock-in reporter) PMID:24194600
- Ncoa1: (TS28, knock-in reporter) PMID:24194600
- Ncoa5: (TS28, knock-in reporter) PMID:24194600
- Ndrg4: (TS28, knock-in reporter) PMID:24194600
- Ndufv1: (TS28, knock-in reporter) PMID:24194600
- Nedd4: (TS28, knock-in reporter) PMID:24194600
- Negr1 (neuronal growth regulator 1): (TS28, knock-in reporter) PMID:24194600
- Nek10: (TS28, knock-in reporter) PMID:24194600
- Nek11: (TS28, knock-in reporter) PMID:24194600
- Nek2 (NIMA (never in mitosis gene a)-related expressed kinase 2): (TS28, knock-in reporter) PMID:24194600
- Nek7: (TS28, knock-in reporter) PMID:24194600
- Nemf (nuclear export mediator factor): (TS28, knock-in reporter) PMID:24194600
- Nfat5: (TS28, knock-in reporter) PMID:24194600
- Nfil3: (TS28, knock-in reporter) PMID:24194600
- Ngfr: (TS28, knock-in reporter) PMID:24194600
- Nid2: (TS28, knock-in reporter) PMID:24194600
- Nin: (TS28, knock-in reporter) PMID:24194600
- Nisch (nischarin): (TS28, knock-in reporter) PMID:24194600
- Nmb: (TS28, knock-in reporter) PMID:24194600
- Nme6: (TS28, knock-in reporter) PMID:24194600
- Nnat: (TS28, northern) PMID:7556909
- Nol4l: (TS28, knock-in reporter) PMID:24194600
- Nop10: (TS28, knock-in reporter) PMID:24194600
- Notch1: (TS28, knock-in reporter) PMID:24194600
- Notch3: (TS28, knock-in reporter) PMID:24194600
- Nphp1: (TS28, knock-in reporter) PMID:24194600
- Npsr1: (TS28, knock-in reporter) PMID:24194600
- Nptn: (TS28, knock-in reporter) PMID:24194600
- Nr1d1: (TS28, knock-in reporter) PMID:24194600
- Nr2c2: (TS28, knock-in reporter) PMID:24194600
- Nr2f1: (TS28, knock-in reporter) PMID:24194600
- Nr6a1: (TS28, knock-in reporter) PMID:24194600; (TS28, RT-PCR) PMID:19164181
- Nrbp2: (TS28, knock-in reporter) PMID:24194600
- Nsd3: (TS28, knock-in reporter) PMID:24194600
- Nsf: (TS28, knock-in reporter) PMID:24194600
- Nsun5: (TS28, knock-in reporter) PMID:24194600
- Nt5c: (TS28, knock-in reporter) PMID:24194600
- Nub1: (TS28, knock-in reporter) PMID:24194600
- Nudt14: (TS28, knock-in reporter) PMID:24194600
- Nup62 (nucleoporin 62): (TS28, knock-in reporter) PMID:24194600
- Nxn: (TS28, knock-in reporter) PMID:24194600
- Odad1 (outer dynein arm docking complex subunit 1): (TS28, knock-in reporter) PMID:24194600
- Odc1: (TS28, knock-in reporter) PMID:24194600
- Ogn: (TS28, knock-in reporter) PMID:24194600
- Orai1: (TS28, knock-in reporter) PMID:24194600
- Otub1: (TS28, knock-in reporter) PMID:24194600
- Otud4: (TS28, knock-in reporter) PMID:24194600
- Otud6b: (TS28, knock-in reporter) PMID:24194600
- Ovgp1: (TS28, knock-in reporter) PMID:24194600
- Ovol1: (TS28, knock-in reporter) PMID:24194600
- Oxtr: (TS28, knock-in reporter) PMID:24194600
- P2rx4 (purinergic receptor P2X, ligand-gated ion channel 4): (TS28, knock-in reporter) PMID:24194600
- P2rx6 (purinergic receptor P2X, ligand-gated ion channel, 6): (TS28, knock-in reporter) PMID:24194600
- Pacsin2: (TS28, knock-in reporter) PMID:24194600
- Palb2: (TS28, knock-in reporter) PMID:24194600
- Pank3 (pantothenate kinase 3): (TS28, knock-in reporter) PMID:24194600
- Paqr7: (TS28, knock-in reporter) PMID:24194600
- Pard3: (TS28, knock-in reporter) PMID:24194600
- Pard6a: (TS28, knock-in reporter) PMID:24194600
- Parg: (TS28, knock-in reporter) PMID:24194600
- Parp11: (TS28, knock-in reporter) PMID:24194600
- Parp12: (TS28, knock-in reporter) PMID:24194600
- Parp16: (TS28, knock-in reporter) PMID:24194600
- Parp8: (TS28, knock-in reporter) PMID:24194600
- Patz1: (TS28, knock-in reporter) PMID:24194600
- Pawr (pro-apoptotic WT1 regulator): (TS28, knock-in reporter) PMID:24194600
- Pcdh18: (TS28, knock-in reporter) PMID:24194600
- Pcdh9: (TS28, knock-in reporter) PMID:24194600
- Pcgf1: (TS28, knock-in reporter) PMID:24194600
- Pcgf2: (TS28, knock-in reporter) PMID:24194600
- Pcnx3: (TS28, knock-in reporter) PMID:24194600
- Pcp4l1: (TS28, knock-in reporter) PMID:24194600
- Pcsk5: (TS28, knock-in reporter) PMID:24194600
- Pcx: (TS28, knock-in reporter) PMID:24194600
- Pde12: (TS28, knock-in reporter) PMID:24194600
- Pde3b: (TS28, knock-in reporter) PMID:24194600
- Pde4dip (phosphodiesterase 4D interacting protein (myomegalin)): (TS28, knock-in reporter) PMID:24194600
- Pde8a: (TS28, knock-in reporter) PMID:24194600
- Pdgfrb: (TS28, knock-in reporter) PMID:24194600
- Pdpn: (TS28, knock-in reporter) PMID:24194600
- Pdss2: (TS28, knock-in reporter) PMID:24194600
- Pdyn: (TS28, RT-PCR) PMID:24855103
- Pdzd8: (TS28, knock-in reporter) PMID:24194600
- Penk: (TS28, knock-in reporter) PMID:24194600; (TS28, RT-PCR) PMID:24855103
- Pes1: (TS28, knock-in reporter) PMID:24194600
- Pfdn5: (TS28, knock-in reporter) PMID:24194600
- Pfdn6: (TS28, knock-in reporter) PMID:24194600
- Pfkfb4: (TS28, knock-in reporter) PMID:24194600
- Phc3: (TS28, knock-in reporter) PMID:24194600
- Phka2: (TS28, knock-in reporter) PMID:24194600
- Phkg2: (TS28, knock-in reporter) PMID:24194600
- Phpt1 (phosphohistidine phosphatase 1): (TS28, knock-in reporter) PMID:24194600
- Phtf1: (TS28, knock-in reporter) PMID:24194600
- Pibf1: (TS28, knock-in reporter) PMID:24194600
- Pigm: (TS28, knock-in reporter) PMID:24194600
- Pigo: (TS28, knock-in reporter) PMID:24194600
- Pigq: (TS28, knock-in reporter) PMID:24194600
- Pink1 (PTEN induced putative kinase 1): (TS28, knock-in reporter) PMID:24194600
- Pip4k2c: (TS28, knock-in reporter) PMID:24194600
- Pip5k1c (phosphatidylinositol-4-phosphate 5-kinase, type 1 gamma): (TS28, knock-in reporter) PMID:24194600
- Pkd1: (TS28, knock-in reporter) PMID:24194600
- Pkn1 (protein kinase N1): (TS28, knock-in reporter) PMID:24194600
- Pkp4: (TS28, knock-in reporter) PMID:24194600
- Pla2g4b (phospholipase A2, group IVB (cytosolic)): (TS28, knock-in reporter) PMID:24194600
- Plat (plasminogen activator, tissue): (TS28, knock-in reporter) PMID:24194600
- Plcb4: (TS28, knock-in reporter) PMID:24194600
- Plekha3: (TS28, knock-in reporter) PMID:24194600
- Plekha8: (TS28, knock-in reporter) PMID:24194600
- Plet1: (TS28, RT-PCR) PMID:27914912
- Plin4: (TS28, knock-in reporter) PMID:24194600
- Plpp3: (TS28, knock-in reporter) PMID:24194600
- Plpp6: (TS28, knock-in reporter) PMID:24194600
- Pltp: (TS28, RNA in situ) PMID:15832314; (TS28, northern) PMID:15832314; 1 more
- Pmch: (TS28, knock-in reporter) PMID:24194600
- Pmepa1 (prostate transmembrane protein, androgen induced 1): (TS28, knock-in reporter) PMID:24194600
- Pmpcb: (TS28, knock-in reporter) PMID:24194600
- Pold2: (TS28, knock-in reporter) PMID:24194600
- Polr1a: (TS28, knock-in reporter) PMID:24194600
- Pom121: (TS28, knock-in reporter) PMID:24194600
- Pomc: (TS28, RT-PCR) PMID:24855103
- Pon2 (paraoxonase 2): (TS28, knock-in reporter) PMID:24194600
- Popdc1: (TS28, knock-in reporter) PMID:24194600
- Postn: (TS28, knock-in reporter) PMID:24194600
- Ppp1r26: (TS28, knock-in reporter) PMID:24194600
- Ppp1r35: (TS28, knock-in reporter) PMID:24194600
- Ppp1r9b: (TS28, knock-in reporter) PMID:24194600
- Ppp2cb: (TS28, knock-in reporter) PMID:24194600
- Ppt2: (TS28, knock-in reporter) PMID:24194600
- Pptc7: (TS28, knock-in reporter) PMID:24194600
- Pram1: (TS28, knock-in reporter) PMID:24194600
- Prdm4: (TS28, knock-in reporter) PMID:24194600
- Prdx2 (peroxiredoxin 2): (TS28, western) PMID:19899112
- Prelp: (TS28, knock-in reporter) PMID:24194600
- Primpol (primase and polymerase (DNA-directed)): (TS28, knock-in reporter) PMID:24194600
- Prkaa2: (TS28, knock-in reporter) PMID:24194600
- Prkab1: (TS28, knock-in reporter) PMID:24194600
- Prkab2: (TS28, knock-in reporter) PMID:24194600
- Prkcsh: (TS28, knock-in reporter) PMID:24194600
- Prkg1: (TS28, knock-in reporter) PMID:24194600
- Prpf18: (TS28, knock-in reporter) PMID:24194600
- Prpf6: (TS28, knock-in reporter) PMID:24194600
- Prr15l: (TS28, knock-in reporter) PMID:24194600
- Prss40: (TS28, knock-in reporter) PMID:24194600
- Prune1: (TS28, knock-in reporter) PMID:24194600
- Psen1: (TS28, knock-in reporter) PMID:24194600
- Pskh1: (TS28, knock-in reporter) PMID:24194600
- Psmd5 (proteasome (prosome, macropain) 26S subunit, non-ATPase, 5): (TS28, knock-in reporter) PMID:24194600
- Psme1: (TS28, knock-in reporter) PMID:24194600
- Psmf1: (TS28, knock-in reporter) PMID:24194600
- Ptcd3: (TS28, knock-in reporter) PMID:24194600
- Ptch2: (TS28, knock-in reporter) PMID:24194600
- Ptk7: (TS28, knock-in reporter) PMID:24194600
- Ptma: (TS28, knock-in reporter) PMID:24194600
- Ptms: (TS28, knock-in reporter) PMID:24194600
- Ptpdc1: (TS28, knock-in reporter) PMID:24194600
- Ptpn14: (TS28, knock-in reporter) PMID:24194600
- Ptpn5: (TS28, knock-in reporter) PMID:24194600
- Ptprs: (TS28, knock-in reporter) PMID:24194600
- Ptpru: (TS28, knock-in reporter) PMID:24194600
- Pts: (TS28, knock-in reporter) PMID:24194600
- Pum2: (TS28, knock-in reporter) PMID:24194600
- Pygo2: (TS28, knock-in reporter) PMID:24194600
- R3hdm1: (TS28, knock-in reporter) PMID:24194600
- Rab11fip5: (TS28, knock-in reporter) PMID:24194600
- Rab20: (TS28, knock-in reporter) PMID:24194600
- Rab23: (TS28, knock-in reporter) PMID:24194600
- Rab34: (TS28, knock-in reporter) PMID:24194600
- Rab3ip: (TS28, knock-in reporter) PMID:24194600
- Rab40c: (TS28, knock-in reporter) PMID:24194600
- Rab4a: (TS28, knock-in reporter) PMID:24194600
- Rabac1: (TS28, knock-in reporter) PMID:24194600
- Rabl2: (TS28, knock-in reporter) PMID:24194600
- Rabl6: (TS28, knock-in reporter) PMID:24194600
- Rad1: (TS28, knock-in reporter) PMID:24194600
- Raf1: (TS28, northern) PMID:1690378
- Ramp1: (TS28, knock-in reporter) PMID:24194600
- Ranbp2: (TS28, knock-in reporter) PMID:24194600
- Rap2b (RAP2B, member of RAS oncogene family): (TS28, knock-in reporter) PMID:24194600
- Rapgef1: (TS28, knock-in reporter) PMID:24194600
- Rasa1: (TS28, knock-in reporter) PMID:24194600
- Rasa3: (TS28, knock-in reporter) PMID:24194600
- Rasd1: (TS28, knock-in reporter) PMID:24194600
- Rassf8: (TS28, knock-in reporter) PMID:24194600
- Rbl2: (TS28, knock-in reporter) PMID:24194600
- Rbm22: (TS28, knock-in reporter) PMID:24194600
- Rbm34: (TS28, knock-in reporter) PMID:24194600
- Rbm4b: (TS28, knock-in reporter) PMID:24194600
- Rbms1: (TS28, knock-in reporter) PMID:24194600
- Rbmx: (TS28, knock-in reporter) PMID:24194600
- Rbp4: (TS28, knock-in reporter) PMID:24194600
- Rcc2: (TS28, knock-in reporter) PMID:24194600
- Rcn3: (TS28, knock-in reporter) PMID:24194600
- Rdx: (TS28, knock-in reporter) PMID:24194600
- Ren1: (TS27, RNA in situ)
- Rer1 (retention in endoplasmic reticulum sorting receptor 1): (TS28, knock-in reporter) PMID:24194600
- Resf1: (TS24, RNA in situ) PMID:15861396
- Ret (ret proto-oncogene): (TS28, immunohistochemistry) PMID:19580811; (TS28, RT-PCR) PMID:19580811
- Retsat: (TS28, knock-in reporter) PMID:24194600
- Rev3l: (TS28, knock-in reporter) PMID:24194600
- Rexo2: (TS28, knock-in reporter) PMID:24194600
- Rexo4: (TS28, knock-in reporter) PMID:24194600
- Rfc1: (TS28, knock-in reporter) PMID:24194600
- Rft1: (TS28, knock-in reporter) PMID:24194600
- Rfx7: (TS28, knock-in reporter) PMID:24194600
- Rgcc: (TS28, knock-in reporter) PMID:24194600
- Rgp1: (TS28, knock-in reporter) PMID:24194600
- Rhbdf1: (TS28, knock-in reporter) PMID:24194600
- Rhbdl3: (TS28, knock-in reporter) PMID:24194600
- Rhpn1: (TS28, knock-in reporter) PMID:24194600
- Ric8a: (TS28, immunohistochemistry) PMID:26062014; (TS28, knock-in reporter) PMID:24194600
- Ric8b: (TS28, knock-in reporter) PMID:24194600
- Riiad1: (TS28, knock-in reporter) PMID:24194600
- Rilpl2: (TS28, knock-in reporter) PMID:24194600
- Rin3: (TS28, knock-in reporter) PMID:24194600
- Rint1: (TS28, knock-in reporter) PMID:24194600
- Riok2: (TS28, knock-in reporter) PMID:24194600
- Rln1: (TS28, knock-in reporter) PMID:24194600
- Rln3: (TS28, knock-in reporter) PMID:24194600
- Rmp64: (TS28, knock-in reporter) PMID:24194600
- Rnaset2b (ribonuclease T2B): (TS28, knock-in reporter) PMID:24194600
- Rnf10: (TS28, knock-in reporter) PMID:24194600
- Rnf121: (TS28, knock-in reporter) PMID:24194600
- Rnf13: (TS28, knock-in reporter) PMID:24194600
- Rnf186: (TS28, knock-in reporter) PMID:24194600
- Rnf25: (TS28, knock-in reporter) PMID:24194600
- Rnf31 (ring finger protein 31): (TS28, knock-in reporter) PMID:24194600
- Rnmt: (TS28, knock-in reporter) PMID:24194600
- Rp9: (TS28, knock-in reporter) PMID:24194600
- Rpl7l1: (TS28, knock-in reporter) PMID:24194600
- Rptor: (TS28, knock-in reporter) PMID:24194600
- Rpusd4: (TS28, RNA in situ)
- Rrm1: (TS28, knock-in reporter) PMID:24194600
- Rrp8: (TS28, knock-in reporter) PMID:24194600
- Rsbn1: (TS28, knock-in reporter) PMID:24194600
- Rsph1: (TS28, knock-in reporter) PMID:24194600
- Rtraf: (TS28, knock-in reporter) PMID:24194600
- Rufy3: (TS28, knock-in reporter) PMID:24194600
- S100a6: (TS28, knock-in reporter) PMID:24194600
- Sars1: (TS28, knock-in reporter) PMID:24194600
- Sart1: (TS28, knock-in reporter) PMID:24194600
- Satb1: (TS28, knock-in reporter) PMID:24194600
- Saxo4: (TS28, knock-in reporter) PMID:24194600
- Sbno1: (TS28, knock-in reporter) PMID:24194600
- Scamp5: (TS28, knock-in reporter) PMID:24194600
- Scarb1: (TS28, knock-in reporter) PMID:24194600
- Scnn1b: (TS28, knock-in reporter) PMID:24194600
- Sdc4: (TS24, RNA in situ)
- Sdha: (TS28, knock-in reporter) PMID:24194600
- Sdhc: (TS28, knock-in reporter) PMID:24194600
- Sec63: (TS28, knock-in reporter) PMID:24194600
- Sema3f: (TS28, knock-in reporter) PMID:24194600
- Sema6a: (TS28, knock-in reporter) PMID:24194600
- Septin5: (TS28, knock-in reporter) PMID:24194600
- Serf2: (TS28, knock-in reporter) PMID:24194600
- Serpinb12: (TS28, knock-in reporter) PMID:24194600
- Serpinb5 (serine (or cysteine) peptidase inhibitor, clade B, member 5): (TS28, RNA in situ)
- Sertad4b: (TS28, knock-in reporter) PMID:24194600
- Sesn1: (TS28, knock-in reporter) PMID:24194600
- Setd6: (TS28, knock-in reporter) PMID:24194600
- Sfxn1: (TS28, knock-in reporter) PMID:24194600
- Sfxn5: (TS28, knock-in reporter) PMID:24194600
- Sgpl1: (TS28, knock-in reporter) PMID:24194600
- Sik1: (TS28, knock-in reporter) PMID:24194600
- Sipa1l1: (TS28, knock-in reporter) PMID:24194600
- Sirpa: (TS28, knock-in reporter) PMID:24194600
- Sirt3 (sirtuin 3): (TS28, knock-in reporter) PMID:24194600
- Ska2: (TS28, knock-in reporter) PMID:24194600
- Slc1a1: (TS28, knock-in reporter) PMID:24194600
- Slc1a3: (TS28, knock-in reporter) PMID:24194600
- Slc25a24: (TS28, knock-in reporter) PMID:24194600
- Slc25a25: (TS28, knock-in reporter) PMID:24194600
- Slc25a3: (TS28, knock-in reporter) PMID:24194600
- Slc2a2: (TS28, knock-in reporter) PMID:24194600
- Slc35b4: (TS28, knock-in reporter) PMID:24194600
- Slc35d1: (TS28, knock-in reporter) PMID:24194600
- Slc35e2: (TS28, knock-in reporter) PMID:24194600
- Slc35g1: (TS28, knock-in reporter) PMID:24194600
- Slc38a12: (TS28, knock-in reporter) PMID:24194600
- Slc39a5: (TS28, knock-in reporter) PMID:24194600
- Slc39a7: (TS28, knock-in reporter) PMID:24194600
- Slc39a8: (TS28, knock-in reporter) PMID:24194600
- Slc41a1: (TS28, knock-in reporter) PMID:24194600
- Slc75a1: (TS28, knock-in reporter) PMID:24194600
- Slfn1: (TS28, knock-in reporter) PMID:24194600
- Smarcd2: (TS28, knock-in reporter) PMID:24194600
- Smim11: (TS28, knock-in reporter) PMID:24194600
- Smim8: (TS28, knock-in reporter) PMID:24194600
- Smurf1: (TS28, knock-in reporter) PMID:24194600
- Smurf2: (TS28, knock-in reporter) PMID:24194600
- Snapc1: (TS28, knock-in reporter) PMID:24194600
- Snapin: (TS28, knock-in reporter) PMID:24194600
- Snrnp200: (TS28, knock-in reporter) PMID:24194600
- Snx15 (sorting nexin 15): (TS28, knock-in reporter) PMID:24194600
- Snx18: (TS28, knock-in reporter) PMID:24194600
- Snx27: (TS28, knock-in reporter) PMID:24194600
- Snx3: (TS28, knock-in reporter) PMID:24194600
- Socs1 (suppressor of cytokine signaling 1): (TS28, knock-in reporter) PMID:24194600
- Sorl1: (TS28, knock-in reporter) PMID:24194600
- Sort1: (TS28, knock-in reporter) PMID:24194600
- Sox17: (TS27, immunohistochemistry) PMID:39726108
- Sp5: (TS28, knock-in reporter) PMID:24194600
- Spaca9: (TS28, RT-PCR) PMID:27914912
- Spag17: (TS28, knock-in reporter) PMID:24194600
- Spast: (TS28, knock-in reporter) PMID:24194600
- Spata24: (TS28, knock-in reporter) PMID:24194600
- Spata6: (TS28, knock-in reporter) PMID:24194600
- Spef1: (TS28, knock-in reporter) PMID:24194600
- Spin1: (TS28, knock-in reporter) PMID:24194600
- Spink2: (TS28, knock-in reporter) PMID:24194600
- Spp1: (TS28, knock-in reporter) PMID:24194600
- Spry4: (TS28, knock-in reporter) PMID:29964027
- Sptbn2: (TS28, knock-in reporter) PMID:24194600
- Srcin1: (TS28, knock-in reporter) PMID:24194600
- Srp9: (TS28, knock-in reporter) PMID:24194600
- Srprb: (TS28, knock-in reporter) PMID:24194600
- Srsf11: (TS28, knock-in reporter) PMID:24194600
- Ssbp2 (single-stranded DNA binding protein 2): (TS28, knock-in reporter) PMID:24194600
- Sst: (TS28, knock-in reporter) PMID:24194600
- Stambp: (TS28, knock-in reporter) PMID:24194600
- Stard10: (TS28, knock-in reporter) PMID:24194600
- Stk16: (TS28, knock-in reporter) PMID:24194600
- Stk38: (TS28, knock-in reporter) PMID:24194600
- Stox2: (TS28, knock-in reporter) PMID:24194600
- Stra6: (TS24, RNA in situ) PMID:9203140
- Strn3: (TS28, knock-in reporter) PMID:24194600
- Strn4: (TS28, knock-in reporter) PMID:24194600
- Stx19: (TS28, knock-in reporter) PMID:24194600
- Stx2: (TS28, knock-in reporter) PMID:24194600
- Stx3 (syntaxin 3): (TS28, knock-in reporter) PMID:24194600
- Stxbp1: (TS28, knock-in reporter) PMID:24194600
- Sugt1: (TS28, knock-in reporter) PMID:24194600
- Sumo1: (TS28, knock-in reporter) PMID:24194600
- Sun2: (TS28, knock-in reporter) PMID:24194600
- Susd6: (TS28, knock-in reporter) PMID:24194600
- Sycp1: (TS27, RNA in situ)
- Syn3: (TS28, knock-in reporter) PMID:24194600
- Synm: (TS28, knock-in reporter) PMID:24194600
- Synrg: (TS28, knock-in reporter) PMID:24194600
- Tada1: (TS28, knock-in reporter) PMID:24194600
- Taf6: (TS28, knock-in reporter) PMID:24194600
- Tango6: (TS28, knock-in reporter) PMID:24194600
- Tarbp1: (TS28, knock-in reporter) PMID:24194600
- Tbc1d1: (TS28, knock-in reporter) PMID:24194600
- Tbck: (TS28, knock-in reporter) PMID:24194600
- Tbkbp1: (TS28, knock-in reporter) PMID:24194600
- Tcaim: (TS28, knock-in reporter) PMID:24194600
- Tcf21: (TS26, RNA in situ) PMID:9733105
- Tent4a: (TS28, knock-in reporter) PMID:24194600
- Tex2 (testis expressed gene 2): (TS28, knock-in reporter) PMID:24194600
- Tfeb: (TS28, knock-in reporter) PMID:24194600
- Tgfbr1: (TS28, western) PMID:11675471; (TS28, northern) PMID:11675471
- Tgfbr2: (TS28, western) PMID:11675471; (TS28, northern) PMID:11675471; 1 more
- Tgm3 (transglutaminase 3, E polypeptide): (TS28, knock-in reporter) PMID:24194600
- Thbd: (TS28, knock-in reporter) PMID:24194600
- Thbs1: (TS28, knock-in reporter) PMID:24194600
- Thbs2: (TS27, RNA in situ)
- Thra: (TS28, knock-in reporter) PMID:24194600
- Thsd1: (TS28, knock-in reporter) PMID:24194600
- Thsd7a (thrombospondin, type I, domain containing 7A): (TS28, knock-in reporter) PMID:24194600
- Timm22 (translocase of inner mitochondrial membrane 22): (TS28, knock-in reporter) PMID:24194600
- Timp3: (TS28, knock-in reporter) PMID:24194600
- Tiparp (TCDD-inducible poly(ADP-ribose) polymerase): (TS28, knock-in reporter) PMID:24194600
- Tiprl: (TS28, knock-in reporter) PMID:24194600
- Tlk1: (TS28, knock-in reporter) PMID:24194600
- Tm4sf4 (transmembrane 4 superfamily member 4): (TS28, knock-in reporter) PMID:24194600
- Tmco6: (TS28, knock-in reporter) PMID:24194600
- Tmed3: (TS28, knock-in reporter) PMID:24194600
- Tmem100: (TS28, knock-in reporter) PMID:24194600
- Tmem119: (TS28, knock-in reporter) PMID:24194600
- Tmem129: (TS28, knock-in reporter) PMID:24194600
- Tmem138: (TS28, knock-in reporter) PMID:24194600
- Tmem14a: (TS28, knock-in reporter) PMID:24194600
- Tmem161b: (TS28, knock-in reporter) PMID:24194600
- Tmem181a: (TS28, knock-in reporter) PMID:24194600
- Tmem184b: (TS28, knock-in reporter) PMID:24194600
- Tmem222 (transmembrane protein 222): (TS28, knock-in reporter) PMID:24194600
- Tmem237: (TS28, knock-in reporter) PMID:24194600
- Tmem248: (TS28, knock-in reporter) PMID:24194600
- Tmem43: (TS28, knock-in reporter) PMID:24194600
- Tmem51: (TS28, knock-in reporter) PMID:24194600
- Tmem86b: (TS28, knock-in reporter) PMID:24194600
- Tmod2: (TS28, knock-in reporter) PMID:24194600
- Tmprss2: (TS28, RNA in situ) PMID:11169526
- Tmtc3: (TS28, knock-in reporter) PMID:24194600
- Tmtc4: (TS28, knock-in reporter) PMID:24194600
- Tmub2: (TS28, knock-in reporter) PMID:24194600
- Tmx2: (TS28, knock-in reporter) PMID:24194600
- Tnfrsf1a: (TS28, knock-in reporter) PMID:24194600
- Tnfsf10 (tumor necrosis factor (ligand) superfamily, member 10): (TS28, knock-in reporter) PMID:24194600
- Tnip1: (TS28, knock-in reporter) PMID:24194600
- Tnk1: (TS28, knock-in reporter) PMID:24194600
- Tnks2: (TS28, knock-in reporter) PMID:24194600
- Tnpo2 (transportin 2 (importin 3, karyopherin beta 2b)): (TS28, knock-in reporter) PMID:24194600
- Toe1: (TS28, knock-in reporter) PMID:24194600
- Tomm6 (translocase of outer mitochondrial membrane 6): (TS28, knock-in reporter) PMID:24194600
- Top3a: (TS28, knock-in reporter) PMID:24194600
- Tor1aip1: (TS28, knock-in reporter) PMID:24194600
- Tox4: (TS28, knock-in reporter) PMID:24194600
- Tpcn1: (TS28, knock-in reporter) PMID:24194600
- Tpcn2: (TS28, knock-in reporter) PMID:24194600
- Tpgs2: (TS28, knock-in reporter) PMID:24194600
- Tppp: (TS28, knock-in reporter) PMID:24194600
- Tprn (taperin): (TS28, knock-in reporter) PMID:24194600
- Trappc2 (trafficking protein particle complex 2): (TS28, knock-in reporter) PMID:24194600
- Trappc2b: (TS28, knock-in reporter) PMID:24194600
- Trdmt1 (tRNA aspartic acid methyltransferase 1): (TS28, knock-in reporter) PMID:24194600
- Trib1: (TS28, knock-in reporter) PMID:24194600
- Trib2: (TS28, knock-in reporter) PMID:24194600
- Trim39: (TS28, knock-in reporter) PMID:24194600
- Trip13: (TS28, knock-in reporter) PMID:24194600
- Trit1: (TS28, knock-in reporter) PMID:24194600
- Trp53: (TS28, knock-in reporter) PMID:24194600
- Trp63: (TS28, RT-PCR) PMID:15922574
- Trpc5 (transient receptor potential cation channel, subfamily C, member 5): (TS28, knock-in reporter) PMID:24194600
- Trpc6: (TS28, knock-in reporter) PMID:24194600
- Trpm7: (TS28, knock-in reporter) PMID:24194600
- Tspan11: (TS28, knock-in reporter) PMID:24194600
- Tspan18: (TS28, knock-in reporter) PMID:24194600
- Tspo (translocator protein): (TS28, immunohistochemistry) PMID:24040265
- Tspyl2: (TS28, knock-in reporter) PMID:24194600
- Tst: (TS28, knock-in reporter) PMID:24194600
- Ttll6: (TS28, knock-in reporter) PMID:24194600
- Tubb6: (TS28, knock-in reporter) PMID:24194600
- Tulp3: (TS28, knock-in reporter) PMID:24194600
- Twist2: (TS28, knock-in reporter) PMID:24194600
- Txlna: (TS28, knock-in reporter) PMID:24194600
- Txnip: (TS28, knock-in reporter) PMID:24194600
- Tyms: (TS28, knock-in reporter) PMID:24194600
- Tyw1: (TS28, knock-in reporter) PMID:24194600
- Ube2a: (TS28, knock-in reporter) PMID:24194600
- Ube2b: (TS28, knock-in reporter) PMID:24194600
- Ube2c (ubiquitin-conjugating enzyme E2C): (TS28, knock-in reporter) PMID:24194600
- Ube2e2: (TS28, knock-in reporter) PMID:24194600
- Ube2g1: (TS28, knock-in reporter) PMID:24194600
- Ube2j1: (TS28, knock-in reporter) PMID:24194600
- Ube2m: (TS28, knock-in reporter) PMID:24194600
- Ube2o: (TS28, knock-in reporter) PMID:24194600
- Ube2u: (TS28, knock-in reporter) PMID:24194600
- Ube3c (ubiquitin protein ligase E3C): (TS28, knock-in reporter) PMID:24194600
- Ubp1: (TS28, knock-in reporter) PMID:24194600
- Ubr2: (TS28, knock-in reporter) PMID:24194600
- Ubxn2a (UBX domain protein 2A): (TS28, knock-in reporter) PMID:24194600
- Ubxn7 (UBX domain protein 7): (TS28, knock-in reporter) PMID:24194600
- Unc119b: (TS28, knock-in reporter) PMID:24194600
- Unc13b: (TS28, knock-in reporter) PMID:24194600
- Usf3: (TS28, knock-in reporter) PMID:24194600
- Usp14: (TS28, knock-in reporter) PMID:24194600
- Usp2 (ubiquitin specific peptidase 2): (TS28, knock-in reporter) PMID:24194600
- Usp22: (TS28, knock-in reporter) PMID:24194600
- Usp3: (TS28, knock-in reporter) PMID:24194600
- Usp38: (TS28, knock-in reporter) PMID:24194600
- Uts2: (TS28, knock-in reporter) PMID:24194600
- Vamp8: (TS28, knock-in reporter) PMID:24194600
- Vegfb: (TS28, knock-in reporter) PMID:24194600
- Vezt: (TS28, knock-in reporter) PMID:24194600
- Vopp1: (TS28, knock-in reporter) PMID:24194600
- Vps39: (TS28, knock-in reporter) PMID:24194600
- Vps4a: (TS28, knock-in reporter) PMID:24194600
- Vsig4: (TS28, knock-in reporter) PMID:24194600
- Vti1a: (TS28, knock-in reporter) PMID:24194600
- Vwa8: (TS28, RT-PCR) PMID:29660410
- Wbp1l (WW domain binding protein 1 like): (TS28, knock-in reporter) PMID:24194600
- Wdr12: (TS28, knock-in reporter) PMID:24194600
- Wdr47: (TS28, western) PMID:32320668
- Wnt11 (WNT family member 11): (TS28, knock-in reporter) PMID:24194600
- Wnt2b: (TS28, knock-in reporter) PMID:24194600
- Wnt5b: (TS28, knock-in reporter) PMID:24194600
- Wt1: (TS27, RNA in situ); (TS28, RNA in situ)
- Xdh: (TS28, RT-PCR) PMID:27914912
- Xk: (TS28, knock-in reporter) PMID:24194600
- Xpnpep3: (TS28, knock-in reporter) PMID:24194600
- Xpot: (TS28, knock-in reporter) PMID:24194600
- Yju2: (TS28, knock-in reporter) PMID:24194600
- Ylpm1: (TS28, knock-in reporter) PMID:24194600
- Yod1: (TS28, knock-in reporter) PMID:24194600
- Ypel3: (TS28, knock-in reporter) PMID:24194600
- Zbed4 (zinc finger, BED type containing 4): (TS28, knock-in reporter) PMID:24194600
- Zbtb4: (TS28, knock-in reporter) PMID:24194600
- Zbtb43: (TS28, knock-in reporter) PMID:24194600
- Zbtb5: (TS28, knock-in reporter) PMID:24194600
- Zcwpw1 (zinc finger, CW type with PWWP domain 1): (TS28, RT-PCR) PMID:31453335
- Zdhhc23: (TS28, knock-in reporter) PMID:24194600
- Zdhhc24: (TS28, knock-in reporter) PMID:24194600
- Zfp14: (TS28, knock-in reporter) PMID:24194600
- Zfp207: (TS28, knock-in reporter) PMID:24194600
- Zfp346: (TS28, knock-in reporter) PMID:24194600
- Zfp395: (TS28, knock-in reporter) PMID:24194600
- Zfp420: (TS28, knock-in reporter) PMID:24194600
- Zfp580: (TS28, knock-in reporter) PMID:24194600
- Zfp60: (TS28, knock-in reporter) PMID:24194600
- Zfp830: (TS28, knock-in reporter) PMID:24194600
- Zfp871: (TS28, knock-in reporter) PMID:24194600
- Zfp961: (TS28, knock-in reporter) PMID:24194600
- Zfpl1: (TS28, knock-in reporter) PMID:24194600
- Zfyve21: (TS28, knock-in reporter) PMID:24194600
- Zhx3: (TS28, knock-in reporter) PMID:24194600
- Zmiz2: (TS28, knock-in reporter) PMID:24194600
- Zscan21: (TS28, knock-in reporter) PMID:24194600
- Zwilch: (TS28, knock-in reporter) PMID:24194600
- Zzef1 (zinc finger, ZZ-type with EF hand domain 1): (TS28, knock-in reporter) PMID:24194600

Further genes annotated to more specific terms (20):
Adamts4, Brd2, Cdh1, Crocc, Ctnna1, Ctnnb1, E2f4, Ksr1, Lama1, Lhfpl2, Mme, Nat2, Pcsk1, Psap, Tbx2, Tdg, Tnfaip2, Trim24, Tubb4a, Tubb4b

Structure: oviduct
Identifier: EMAPA:18984
Parent terms: part of female reproductive system
Child terms with annotated genes: epithelial layer of oviduct (33); muscle layer of oviduct (4); oviduct infundibulum (5); rest of oviduct (5); vasculature of oviduct (2); developing vasculature of oviduct (1); oviduct isthmus (6); oviduct ampulla (5)
